microRNA set: muscle filament sliding
Species: Homo sapiens
Database: miEAA, miRPathDB GO Biological process mature

microRNAs (2):
- hsa-miR-1-3p
- hsa-miR-23a-3p
